Organism: Bos taurus
Source: Gene Ontology annotations
Aspect: cellular component
Evidence codes: IBA biological aspect of ancestor; IDA direct assay; IEA electronic annotation; ISS sequence or structural similarity

Genes annotated directly (12):
- AVP (arginine vasopressin): is active in, IDA PMID:7138841; IBA
- CHGA (chromogranin A): located in, IDA PMID:11584008; IDA PMID:12795588; IEA
- CHGB (chromogranin B): is active in, IBA | located in, IDA PMID:11584008; IEA
- CPE (carboxypeptidase E): is active in, IEA
- EXOC3L1 (exocyst complex component 3 like 1): located in, ISS
- ITPR1 (inositol 1,4,5-trisphosphate receptor type 1): located in, IEA | part of, IDA PMID:11584008
- ITPR3 (inositol 1,4,5-trisphosphate receptor type 3): located in, IEA | part of, IDA PMID:11584008
- KLK13 (kallikrein related peptidase 13): is active in, IBA | located in, IEA
- PCSK1 (proprotein convertase subtilisin/kexin type 1): is active in, IEA
- PTPRN (protein tyrosine phosphatase receptor type N): is active in, IBA | located in, IEA; ISS
- SCG2 (secretogranin II): is active in, IBA | located in, IEA
- SLC30A8 (solute carrier family 30 member 8): is active in, IEA | located in, IEA

Genes annotated directly: is active in, IBA (20):
BPIFA2A, BPIFA2B, E1B9E7, G3MYK6, GAL, KLK14, KLK4, KLK5, KLK8, KLK9, LOC112441508, OXT, PRSS58, PRSS59, PRSS61, RAB11FIP5, RAB27B, STXBP1, STXBP2, TMPRSS4

Genes annotated directly: located in, IEA (22):
A0AAA9S9T4 ANGPTL6 BRCA2 CARTPT CBARP CLCA1 CLCN3 ELANE FSTL4 GH1 ITPR2 PCSK1N POMC PTPRN2 SCG5 SLC17A9 SLC30A5 STX3 SYPL1 TFF3 THBS1 WFS1

Further genes annotated to more specific terms (202):
HEXA, PNLIPRP2, STXBP5L, SERPINA3-1, ATP6V1E2, SERPINE2, MORN3, SERPINA3-7, TSSK1, PRKACA, PRSS37, MYH9, CALR, CLU, LOC104972622, TMED10, CYB561, ACTL7A, TMEM63B, TMCO2, SPACA1, DEFB12, DBH, RAB26, ACR,
PCSK4, SERPINA3-8, SPACA5, FGG, DNAJC5, TCP11, VWF, CAV2, RAB4B, SLC30A2, SEPTIN12, SYCN, DPEP3, SPACDR, F8, LYZL4, CATSPER3, LOC522334, GRP, RACGAP1, MFGE8, SEPTIN14, GOLGA1, LOC786974, RAP1A,
ANXA8L1, CTSH, ENKUR, IGF1, NAPSA, F5, ANXA11, LOC100125949, SPACA3, SYT1, CTSV, TMPRSS12, TMEM95, POMT1, VDAC2, ANXA6, TMEM225, VPS13B, CD46, SYT8, TRIP11, A0A3Q1N535, PADI6, SPACA7, CACNA2D1,
SPACA9, TBC1D21, ACE3, STK31, NPY, SFTPC, HEXB, SPAG8, TCP1, PPFIA3, F1MV05, ECRG4, SCG3, TXNDC8, SFTPB, SPX, ATP8A1, HPS4, VAMP8, SPATA1, PLCZ1, SNAPIN, CATSPER4, RAP1B, ACTL9,
ASTL, ADRB1, IQUB, DNM1, CXADR, PENK, ABCA3, SERPINA3-3, KLK7, LOC516849, KNL1, PRTN3, RAB13, SPAM1, LTF, PAM, HYAL3, ICA1, P2RX2, SCNN1A, IQCF1, LRGUK, GNAI2, CLK3, RAB4A,
IZUMO1, ADRB2, OPRD1, SERPINA3, TMEM184A, IFT20, SYP, ANXA4, SERPINA3-2, A0AAA9ST46, SERPINI1, LYZL6, OLFM4, PLCB2, SPAG17, DCXR, SNCA, IQCF2, ABCA12, SPACA4, SPESP1, SLC2A4, CLPSL2, TMEM190, SLC18A2,
SLC11A1, CDC42, AKAP3, LOC518224, SERPINA5, TREML1, PKDREJ, ACRBP, AQP1, CABS1, CCDC62, A0AAA9S7Y7, STXBP3, TEKT3, CAPN11, MROH2B, SELP, SPATA16, STX7, MMRN1, DVL1, MOXD1, DLD, ZPBP2, LOC509761,
ATP8B3, FAM170B, IL4I1, DYNLT4, ICA1L, SPINK5, PDYN, RAB2A, TRIM36, PRSS55, TSSK2, A0AAA9SGM6, LOC101904413, IZUMO3, ATP6V0A2, NLRP5, VPS13A, UNC13D, ANXA3, EQTN, IQCF5, SERPINA3-6, VPS33B, GLIPR1L1, DNASE1,
CYLC1, ANXA7

GO term: secretory granule
A small subcellular vesicle, surrounded by a membrane, that is formed from the Golgi apparatus and contains a highly concentrated protein destined for secretion. Secretory granules move towards the periphery of the cell and upon stimulation, their membranes fuse with the cell membrane, and their protein load is exteriorized. Processing of the contained protein may take place in secretory granules.
Identifier: GO:0030141
Parent terms: is a secretory vesicle; part of endomembrane system
Child terms with annotated genes: acrosomal vesicle (102); secretory granule membrane (65); dense core granule (23); platelet alpha granule (13); insulin-responsive compartment (4); Weibel-Palade body (2); secretory granule lumen (9); specific granule (7); azurophil granule (7); chromaffin granule (27); zymogen granule (10); lamellar body (10); platelet dense granule (2); cortical granule (7); tertiary granule (4); mucin granule (2)
